atelosteogenesis type I
Homo sapiens, GenCC gene-disease validity submissions

Identifier: MONDO:0007167

Genes (1):
- FLNB (filamin B): strong (autosomal dominant, Labcorp Genetics (formerly Invitae)) PMID:14991055 PMID:16752402; supportive (autosomal dominant, Orphanet) PMID:20301736; definitive (autosomal dominant, G2P) PMID:14991055 PMID:23401428
